# FEN1

Organism: Homo sapiens
Source: Harmonizome dataset MSigDB Cancer Gene Co-expression Modules
Set type: co-expressed gene
Association: gene-gene associations by co-expression of genes across collections of microarray samples
Measurement: gene expression by microarray or RNA-seq

flap structure-specific endonuclease 1. The protein encoded by this gene removes 5' overhanging flaps in DNA repair and processes the 5' ends of Okazaki fragments in lagging strand DNA synthesis. Direct physical interaction between this protein and AP endonuclease 1 during long-patch base excision repair provides coordinated loading of the proteins onto the substrate, thus passing the substrate from one enzyme to another. The protein is a member of the XPG/RAD2 endonuclease family and is one of ten proteins essential for cell-free DNA replication. DNA secondary structure can inhibit flap processing at certain trinucleotide repeats in a length-dependent manner by concealing the 5' end of the flap that is necessary for both binding and cleavage by the protein encoded by this gene. Therefore, secondary structure can deter the protective function of this protein, leading to site-specific trinucleotide expansions. [provided by RefSeq, Jul 2008] (NCBI Entrez Gene Database, 2237)

Genes (110):
- ACOT7 (acyl-CoA thioesterase 7)
- AHSA1 (activator of HSP90 ATPase activity 1)
- ALG8 (ALG8 alpha-1,3-glucosyltransferase)
- ATP5MC3 (ATP synthase membrane subunit c locus 3)
- ATP5PF (ATP synthase peripheral stalk subunit F6)
- BAZ1B (bromodomain adjacent to zinc finger domain 1B)
- BUB3 (BUB3 mitotic checkpoint protein)
- CCNA2 (cyclin A2)
- CCNB1 (cyclin B1)
- CCNB2 (cyclin B2)
- CCT2 (chaperonin containing TCP1 subunit 2)
- CCT3 (chaperonin containing TCP1 subunit 3)
- CCT5 (chaperonin containing TCP1 subunit 5)
- CDK1 (cyclin dependent kinase 1)
- CDK4 (cyclin dependent kinase 4)
- CENPF (centromere protein F)
- CHERP (calcium homeostasis endoplasmic reticulum protein)
- CKS2 (CDC28 protein kinase regulatory subunit 2)
- COPS3 (COP9 signalosome subunit 3)
- CSNK2B (casein kinase 2 beta)
- CYCS (cytochrome c, somatic)
- DDX1 (DEAD-box helicase 1)
- DHFR (dihydrofolate reductase)
- DHX16 (DEAH-box helicase 16)
- DKC1 (dyskerin pseudouridine synthase 1)
- DLGAP5 (DLG associated protein 5)
- DNAJC9 (DnaJ heat shock protein family (Hsp40) member C9)
- DTL (denticleless E3 ubiquitin protein ligase adapter)
- DTYMK (deoxythymidylate kinase)
- DUT (deoxyuridine triphosphatase)
- E2F8 (E2F transcription factor 8)
- EIF3B (eukaryotic translation initiation factor 3 subunit B)
- EIF4G1 (eukaryotic translation initiation factor 4 gamma 1)
- ESPL1 (extra spindle pole bodies like 1, separase)
- FANCI (FA complementation group I)
- FEN1 (flap structure-specific endonuclease 1)
- FOXM1 (forkhead box M1)
- GAR1 (GAR1 ribonucleoprotein)
- GINS1 (GINS complex subunit 1)
- GINS2 (GINS complex subunit 2)
- GMNN (geminin DNA replication inhibitor)
- GSPT1 (G1 to S phase transition 1)
- H2AZ1 (H2A.Z variant histone 1)
- HAT1 (histone acetyltransferase 1)
- HCCS (holocytochrome c synthase)
- HDDC2 (HD domain containing 2)
- HMGB2 (high mobility group box 2)
- HMMR (hyaluronan mediated motility receptor)
- HNRNPA3 (heterogeneous nuclear ribonucleoprotein A3)
- HNRNPAB (heterogeneous nuclear ribonucleoprotein A/B)
- HSPA4 (heat shock protein family A (Hsp70) member 4)
- HSPA9 (heat shock protein family A (Hsp70) member 9)
- HSPE1 (heat shock protein family E (Hsp10) member 1)
- KIF11 (kinesin family member 11)
- KIF18B (kinesin family member 18B)
- KPNA2 (karyopherin subunit alpha 2)
- LMNB2 (lamin B2)
- LSM4 (LSM4 homolog, U6 small nuclear RNA and mRNA degradation associated)
- MCM2 (minichromosome maintenance complex component 2)
- MCM3 (minichromosome maintenance complex component 3)
- MCM4 (minichromosome maintenance complex component 4)
- MCM5 (minichromosome maintenance complex component 5)
- MCM6 (minichromosome maintenance complex component 6)
- MCM7 (minichromosome maintenance complex component 7)
- METAP2 (methionyl aminopeptidase 2)
- MFAP1 (microfibril associated protein 1)
- MSH2 (mutS homolog 2)
- MTHFD1 (methylenetetrahydrofolate dehydrogenase, cyclohydrolase and formyltetrahydrofolate synthetase 1)
- NAA10 (N-alpha-acetyltransferase 10, NatA catalytic subunit)
- NASP (nuclear autoantigenic sperm protein)
- NDC80 (NDC80 kinetochore complex component)
- NHP2 (NHP2 ribonucleoprotein)
- NSDHL (NAD(P) dependent 3-beta-hydroxysteroid dehydrogenase NSDHL)
- NUDC (nuclear distribution C, dynein complex regulator)
- NUP205 (nucleoporin 205)
- NUSAP1 (nucleolar and spindle associated protein 1)
- PCCB (propionyl-CoA carboxylase subunit beta)
- PCLAF (PCNA clamp associated factor)
- PCNA (proliferating cell nuclear antigen)
- PLK4 (polo like kinase 4)
- POLE2 (DNA polymerase epsilon 2, accessory subunit)
- POLR2I (RNA polymerase II subunit I)
- PPM1G (protein phosphatase, Mg2+/Mn2+ dependent 1G)
- PRC1 (protein regulator of cytokinesis 1)
- PSMB2 (proteasome 20S subunit beta 2)
- PTPN11 (protein tyrosine phosphatase non-receptor type 11)
- RACGAP1 (Rac GTPase activating protein 1)
- RAD51AP1 (RAD51 associated protein 1)
- RBM14 (RNA binding motif protein 14)
- RFC2 (replication factor C subunit 2)
- RFC4 (replication factor C subunit 4)
- RFC5 (replication factor C subunit 5)
- RRM1 (ribonucleotide reductase catalytic subunit M1)
- SHCBP1 (SHC binding and spindle associated 1)
- SMC4 (structural maintenance of chromosomes 4)
- SNRPA1 (small nuclear ribonucleoprotein polypeptide A')
- SNRPD1 (small nuclear ribonucleoprotein D1 polypeptide)
- SOD1 (superoxide dismutase 1)
- SRSF1 (serine and arginine rich splicing factor 1)
- SSBP1 (single stranded DNA binding protein 1)
- TARDBP (TAR DNA binding protein)
- TOP2A (DNA topoisomerase II alpha)
- TRIM28 (tripartite motif containing 28)
- TTK (TTK protein kinase)
- TYMS (thymidylate synthetase)
- UNG (uracil DNA glycosylase)
- VBP1 (VHL binding protein 1)
- VDAC1 (voltage dependent anion channel 1)
- VRK1 (VRK serine/threonine kinase 1)
- ZWINT (ZW10 interacting kinetochore protein)

Link: http://www.broadinstitute.org/gsea/msigdb/cards/MORF_FEN1
